Organism: Danio rerio
Source: FishEnrichr library GO Molecular Function 2018
Set type: genes annotated to a Gene Ontology molecular function

Genes (9):
- si:ch211-247n2
- kcnn3 (potassium calcium-activated channel subfamily N member 3)
- si:dkey-76p7
- kcnn4 (potassium intermediate/small conductance calcium-activated channel, subfamily N, member 4)
- kcnn1b (potassium calcium-activated channel subfamily N member 1b)
- si:ch211-38m6
- kcnma1b (potassium calcium-activated channel subfamily M alpha 1b)
- kcnmb2a (potassium calcium-activated channel subfamily M alpha 2a)
- kcnn1a (potassium calcium-activated channel subfamily N member 1a)

Gene set: calcium-activated potassium channel activity (GO:0015269)
